Gene set: PMC8967035-pone.0262378.s009.xlsx-50 nM Ful up-MCF7
Species: Homo sapiens
Database: Enrichr library Rummagene signatures
Study: PMC8967035
Set type: gene sets mined from supplementary tables of open-access papers
Resource: https://rummagene.com/

Labelled up (962):
BEX2, IL16, PTPDC1, APC, CEP89, CAGE1, STRIP2, FIGNL1, MITF, ZNF709, TUBB4A, PARP11, CASQ2, CIRSR, XRRA1, PCDHB13, TRAF6, KATNAL1, HPF1, DHDH, NSMCE3, ZNF420, ZFAT, POLB, LZTS3,
PLEKHO2, SHROOM1, ESAM, SERPINI1, HAL, DYNC2LI1, ELOVL7, ASB8, TRIM9, CSRP2, THAP1, NKD1, GCNT3, GCNT1, MDH1B, LRRC49, RASSF5, KLF15, CCDC88A, POM121, TRAM1L1, CES3, MAGEE1, LVRN, CHRM3,
DMBX1, DOLPP1, SALL2, MSX1, TMEM182, LRRIQ1, TLE4, CFAP210, RBM22, INPP5E, SCML2, LIN52, VWA5B2, TMED8, SEMA3G, FYN, ANKHD1-EIF4EBP3, PRELID2, TTC5, BBS9, HUS1, ANKRD42, ROPN1L, PUS3, GPATCH11,
CNNM2, LRAT, IFI27L2, SPRTN, ZNF322, ASPM, RMDN2, FAM241B, FOXI3, LTBP2, SLC22A17, TTPA, MSANTD3-TMEFF1, MAP2K6, PDE11A, POU3F1, DPF1, KATNAL2, LCA5, B3GNT4, ZNF91, FCGR1BP, TRAF1, PCDHB8, PCDHA8,
FAM221A, B4GALT6, BATF2, ZNF483, SP9, ZNF644, TMEM128, CCDC150, IRF7, ENOX2, BET1, WRAP53, SPON2, AS3MT, FBXO6, GRIK4, PCDHGA4, OPTN, SPACA9, PAQR3, TMEM209, CLSPN, CNTNAP2, ABCB1, ANO2,
CACNA1G, ALS2, POC1B-GALNT4, BPGM, RAPGEF2, TPST1, EHHADH, TNFAIP3, TANGO6, GTF2B, ASPHD2, ZKSCAN8, BTN2A1, SYN1, STARD5, CLEC18C, CHM, JUN, ZKSCAN3, LYSMD3, HYCC2, TMEM47, ZFAND4, ARL6, RAB32,
ZSCAN26, PDGFRB, DSEL, ATOH7, PCDHB5, ANKDD1A, CCBE1, CGRRF1, MAN1C1, HOXA5, RWDD3, ZNF346, CCDC171, EOMES, EAF2, MYO7A, IFT172, AMIGO3, CFAP20, SLC23A2, ARHGAP44, DSE, LANCL1, POMK, ZEB1,
LMBRD2, EOGT, ARG2, CPM, PLAGL1, USP30, TMEM39A, BEX1, APBB1, CDK5R2, BRIP1, LYSMD4, NAP1L3, SDE2, ULBP3, DNAJC24, TBC1D2, CEP19, TPST2, PIGH, DYRK3, SAXO6, FBF1, ASF1B, CDKL5,
H4C16, CCDC69, CDKL3, KIF21B, AASS, TMEM158, CLIP2, CSNK1G1, FSCN1, ZNF585B, HOXB13, MAP1A, NUDT17, MTX3, BBS7, L3MBTL3, WDR47, ERCC6L, SAMD8, POU3F2, STPG1, ZDHHC11B, ESCO2, RAET1L, ZBTB38,
GPRASP2, YPEL2, POU5F1, CCDC28A, RP2, RTTN, ZC3H6, FAM117A, CFL2, BAIAP3, CCDC15, VWF, POM121B, CWC22, SORBS1, RCBTB2, SFTPB, RIMOC1, EXOSC9, SHLD1, ZNF107, SYP, NYAP1, NT5C1B-RDH14, MOB1B,
ZYG11B, ZNF45, CYP2C19, DNAJB5, DPYSL2, COMMD2, SLC12A6, RABGGTA, ADAP2, RIN3, ALDH8A1, GRM2, MUC15, HAUS3, LYST, SCAI, DHFR, ENTPD7, SAMD15, GCA, TRIM23, HYCC1, FAM229B, DLL4, ZNF23,
ULBP1, KIF5A, ARL13B, GTF3C3, EGR1, PRKACB, SERPINB9, ERMARD, EHD3, ZBTB41, NEK10, SPATA7, ZFYVE1, RAB11FIP2, H3C13, KLF2, PAG1, MATCAP2, BBS5, IMPA1, TMEM237, SPC25, LRRIQ3, ZNF449, SLC8A3,
SKA1, ELFN1, ZKSCAN4, CKAP2, RSPH4A, CALCRL, AASDH, KIF5C, PAPLN, THUMPD1, DNAJB4, ZKSCAN5, TENM1, ZNF287, HOXD1, SPTY2D1, H3C15, WDR91, SH2B3, PCNX4, NR4A2, CHST10, RAB8B, TULP3, TMEM171,
PCDHA7, SLC25A42, H4C1, PABIR1, FKBP1B, NOTUM, CYP2C18, RNFT1, CPEB4, ZNF852, DZANK1, DTWD1, PCDHA1, KIZ, CXADR, RLN2, DZIP1L, TTC33, PCDHA9, PPP2R5B, TMED7-TICAM2, FNIP2, BTN2A2, OSCP1, HHAT,
TMED7, H4C9, DCLRE1A, GSTM2, LNPK, MNS1, SEC16B, SLC8B1, ARMCX5-GPRASP2, FAM220A, DCLRE1B, RCBTB1, HOXA11, TRIM68, H4C8, OCRL, FAM78B, GFPT2, TMEM144, DMRT2, CCDC82, H4C4, FGD1, CYP2C9, SESN3,
MAP6, ANKHD1, SNIP1, TCF19, ZNF790, GALC, SLC22A16, CCDC121, RBM14, CHUK, DNAJC6, YOD1, TRA2A, LRIF1, TMEM169, PCDHGB2, NAP1L5, NDE1, GMCL1, GARRE1, SPSB4, KCTD14, ZNF382, ATP10D, GPR176,
PRIMA1, GDPD1, NKX3-2, GNE, GRK5, LYSMD1, RNF6, CKAP2L, POM121C, SPRY4, KIF17, FA2H, HRH2, SCN8A, KIF3A, CSRNP2, MAPRE2, RLN1, DSN1, AP5S1, TBX5, ACTRT3, BTG3, CHRNB1, ANKRA2,
PKN3, CWF19L2, RECK, ING3, FPGT, KHDRBS3, COQ10A, MEIS1, RBM11, TLL2, EFCAB7, HSD17B11, KBTBD11, H4C2, EIF5A2, PCDH15, ISL2, IRAK2, ZNF281, BEX4, FBXO3, TBC1D22B, RGS9, CDC6, MINPP1,
RNFT2, IL17RD, EHD2, PPFIA4, SEMA4F, STAT2, EXT1, ZNF354C, THEMIS2, UBLCP1, HEXIM1, TMEM263, SLC13A4, BIRC2, IZUMO4, TMEM179, LRGUK, SGSM1, B3GAT2, KCNN2, SDHAF4, MORN4, GRAMD1C, PCDHGB8P, RGCC,
NRDE2, E2F7, AP3B2, ARMCX1, PLAG1, GLRX, CEP57L1, GGACT, IQCC, H4C11, SACS, MOCS1, SMPD1, LRRC37A, PELI1, DNAAF11, PLPPR5, FAM222A, POU5F1B, RIT1, CYTH3, FAM184A, TGM1, STIMATE, INTS15,
ZDHHC11, ZNF235, LRRC3, CHIC2, HSPA13, MTBP, GLIPR2, PCDHB9, NPHP1, LRP12, SLC36A1, IFI27L1, SIRT4, IMMP1L, GLB1L, FAAP24, PNPLA8, NME5, ULBP2, SNX10, DISP1, CEP44, TERF2IP, STOX1, PLCG2,
MORN2, OTUB2, RGMA, HOXA13, KCNB1, RBM14-RBM4, TMPRSS5, CLGN, ELMOD3, ENPP4, H4C3, NEU3, GLYAT, EXO5, RIC8B, PACC1, GPAM, ILDR2, CLCN4, STOML1, IL11RA, STX1B, RAB9B, EXOG, PCDHGA11,
ETV5, ASPG, FAM13A, NGFR, CMTM3, DTL, HBEGF, RGL1, GALNT4, CFAP69, PCDHGB7, MAPKBP1, FBXO33, FBXO48, SEC22A, STXBP6, MTRF1, NKX3-1, PLEKHM3, PCDHGB5, MAP2, H3C14, LRRC57, RAET1E, PCDHB7,
SYNM, ZNF569, ZIC3, SUFU, RAB23, CD72, BBS12, CDADC1, EXO1, RHEBL1, H4C14, TMEM81, FOXD3, SNAPC1, CPOX, MIER3, ZNF445, DUSP18, SGTB, ZNF99, KDM5A, CLEC18A, CREBRF, CCDC97, LEPR,
PLAC1, POPDC1, HAS3, DNAL4, GGN, ARID3B, CGAS, KLF8, WDCP, HOXA7, CCDC71L, SSUH2, SLC35A5, MUC4, TSPAN33, BBS10, BIN2, SLC67A2, ASAH2, ATP6V1B2, TTBK2, STAMBPL1, PCDHGB6, CSGALNACT2, DCHS2,
RIBC2, ELL2, SP110, CD83, EFNB1, ANKAR, DTWD2, MOSPD2, ZNF112, PCDHGA12, KCNG1, HEYL, KIF15, SGCB, H4C5, DCP1A, SPRY3, TMEM170B, PGBD2, MED23, NSL1, EMILIN2, ABCC6, SEMA6C, ZSCAN12,
ST3GAL2, DPYSL3, KCTD7, TMEFF1, IL18, LCLAT1, TMEM25, AMACR, CACNA2D2, SAAL1, ZRANB1, LRCH3, SLC37A2, HSF2, SLC30A4, SAMTOR, DHFR2, RCAN1, ST3GAL3, TUBB2A, DENND2C, PCDHB14, BCORL1, ALG10B, RAB2B,
BSN, PCDHGB1, GIT2, AKAP5, CTSO, CFAP263, TRIM21, UCP1, PCDHB10, PJA1, FAM78A, FOXO1, ALG10, KLHL7, ASNS, RND1, CDC14C, ARL4D, PTCH2, DQX1, CDIN1, OR2B6, SPTBN4, SERTAD1, PCDHA5,
CCNE2, CDH15, TCTN2, H4C12, HOXA6, EXTL3, LIPT2, HSPA12A, INTU, FCGR1A, ST8SIA5, ZCCHC4, FRMD5, CDC14B, ZCCHC24, TBC1D31, PHF20L1, ONECUT1, PIK3R5, RDH12, PCDHGA9, LRRC8C, PDE6D, VAMP4, SNX18,
ZNF180, GAS2, SMIM3, ADAMTS15, FZD9, ZKSCAN7, REEP2, PSTK, MAGEH1, DENND3, DLK2, ARMCX2, TUB, BTN2A3P, HSPA2, TMCC2, PLCL1, R3HCC1, FAM220BP, HELZ2, SHOX2, H4C6, PCDHGA10, CDKN2D, SNN,
ATG14, CHCHD7, SPEF2, MOSPD1, CEP97, PCDHGA7, TUBB3, GMCL2, RAB3A, MYRF, BTBD10, ADPRH, FEZF1, SMC1B, ZNF182, MANEA, CEP128, CLDND1, MAP9, CTH, RAET1G, EPDR1, POMGNT2, ELOVL4, TBC1D19,
COQ10B, CCDC163, PPM1E, CAND2, AZIN2, KLHL20, LMTK2, INPP1, ATG2A, TATDN3, ATG4A, PITX2, P3H1, SLC22A15, SLC37A3, MIS18A, FBXO43, IFI27, H4C13, CLEC18B, ETFDH, GUCA1B, PRUNE1, ZNF697, ZSCAN20,
TSNAXIP1, YIPF4, SOAT1, STXBP4, TAL2, CYP2U1, NT5C1B, LIX1L, KCNQ2, EBF3, MKS1, DTX2, SLC25A4, EPC1, KIFAP3, NMNAT3, FBN1, KCNK9, CFAP184, WDR17, DPF3, HELQ, LRRC37A3, CCDC126, C1QL4,
CCNDBP1, GBX2, CYLD, PEG10, ZNF729, CRADD, TMEM17, EFCAB6, TIGD3, RNF19B, GJA3, DPYSL4, CASP8AP2, USH1C, TTPAL, SKP2, OTUD3, CRYBG3, ZNF821, DUSP19, IFTAP, POGLUT2, NXF1, NR3C2, CAPRIN2,
EVA1B, SLC31A2, GFI1, VASH1, FAM124A, ZNF18, DDN, TBPL1, DRP2, NR4A3, CCDC117, H4C15, ATP1A3, SLC18A2, ZC3HC1, LYRM9, DIXDC1, SLC49A4, PGBD1, TIGD2, CDRT4, PCDHA6, STAC2, TARS3, TMOD2,
TRPV4, LRRC37B, SMG8, USB1, PCTP, RFLNA, CAMK1, LRRC37A2, TMEM67, MKRN2OS, ELOVL3, NAP1L2, DNAAF4, ERCC6, POU4F3, UNC13C, ATAD2, ZNF880, NMNAT2, RGS2, TMEM132B, RAB6B, NEDD1, SYT11, RTL5,
RO60, SPINDOC, FBXO38, PPARD, RNF182, NXN, PCP4L1, OGDHL, KCTD16, TRIM72, LIG4, ZNF280B, HAP1, ZNF319, PYGO1, ABHD3, STX11, AHNAK2, EID2B, SLC45A4, CCP110, PLEKHM1, DEPDC7, ZNF585A, RORA,
CCDC136, MED30, KRABD5, KLHL15, ATP1B2, TMEM184C, FBXL3, B3GLCT, ZBTB8B, TCN2, TIPE3, GPX8, FAM161B, PCLO, SLC60A2, NKX2-8, SLC30A3, ZDHHC13, TRANK1, TNFRSF11A, FRS3, ERO1B, TCAF1, ZNF208, SLAIN1,
CLDN12, CDC5L, LSM11, GLDC, MSRB3, ARHGAP26, TRIM36, FLT4, ZFP14, TMEM151A, KCNK13, DDX59
